# DNA clamp unloader activity

Organism: Homo sapiens
Source: Gene Ontology annotations
Aspect: molecular function
Evidence codes: IBA biological aspect of ancestor; IMP mutant phenotype; NAS non-traceable author statement

Facilitating the opening of the ring structure of the PCNA complex, or any of the related sliding clamp complexes, and their removal from the DNA duplex, driven by ATP hydrolysis.

Genes annotated directly (2):
- RFC1 (replication factor C subunit 1): enables, IMP PMID:23277426; IBA
- ATAD5 (ATPase family AAA domain containing 5): enables, IMP PMID:23277426; IBA

Complexes and other annotated entities (1):
- DNA replication factor C complex, ATAD5 variant: enables, NAS PMID:38871854

Identifier: GO:0061860
Synonyms: DNA clamp unloading activity
Parent terms: is a ATP-dependent activity, acting on DNA
